Organism: Bos taurus
Source: Gene Ontology annotations
Aspect: molecular function
Evidence codes: IEA electronic annotation; ISS sequence or structural similarity

Genes annotated directly (5):
- BOLA-DRA (major histocompatibility complex, class II, DR alpha): enables, IEA
- DOCK2 (dedicator of cytokinesis 2): enables, IEA
- LCK (LCK proto-oncogene, Src family tyrosine kinase): enables, IEA
- MR1 (major histocompatibility complex, class I-related): enables, ISS
- STOML2 (stomatin like 2): enables, ISS

GO term: T cell receptor binding
Binding to a T cell receptor, the antigen-recognizing receptor on the surface of T cells.
Identifier: GO:0042608
Synonyms: T lymphocyte receptor binding; T-cell receptor binding; T-lymphocyte receptor binding; TCR binding
Parent terms: is a signaling receptor binding; is a protein-containing complex binding
